Organism: Homo sapiens
Source: miEAA, GO Annotations indirect mature

microRNAs (106):
- hsa-miR-4733-3p
- hsa-miR-3934-5p
- hsa-miR-892a
- hsa-miR-644a
- hsa-miR-526b-3p
- hsa-miR-141-3p
- hsa-miR-328-5p
- hsa-miR-3190-5p
- hsa-miR-4648
- hsa-miR-106a-5p
- hsa-miR-4786-3p
- hsa-miR-212-3p
- hsa-miR-221-3p
- hsa-miR-6887-3p
- hsa-miR-4654
- hsa-miR-5089-5p
- hsa-miR-519a-3p
- hsa-miR-3152-3p
- hsa-miR-215-5p
- hsa-miR-17-5p
- hsa-miR-3909
- hsa-miR-6778-5p
- hsa-miR-769-3p
- hsa-miR-128-2-5p
- hsa-miR-3911
- hsa-miR-4512
- hsa-miR-6762-5p
- hsa-miR-106b-5p
- hsa-miR-6867-5p
- hsa-miR-23b-3p
- hsa-miR-764
- hsa-miR-4325
- hsa-miR-6791-3p
- hsa-miR-26b-5p
- hsa-miR-20b-5p
- hsa-miR-590-5p
- hsa-miR-3650
- hsa-miR-3926
- hsa-miR-450b-3p
- hsa-miR-519b-3p
- hsa-miR-3151-5p
- hsa-miR-98-5p
- hsa-miR-532-3p
- hsa-miR-664b-5p
- hsa-miR-519d-3p
- hsa-miR-6852-3p
- hsa-miR-519c-3p
- hsa-miR-125a-3p
- hsa-miR-6798-5p
- hsa-miR-128-1-5p
- hsa-miR-6846-5p
- hsa-miR-548s
- hsa-miR-221-5p
- hsa-miR-8073
- hsa-miR-1915-3p
- hsa-miR-1258
- hsa-miR-492
- hsa-miR-147a
- hsa-miR-7112-5p
- hsa-miR-6845-5p
- hsa-miR-494-3p
- hsa-miR-6513-5p
- hsa-miR-155-5p
- hsa-miR-149-5p
- hsa-miR-4786-5p
- hsa-miR-6829-3p
- hsa-miR-124-3p
- hsa-miR-4769-5p
- hsa-miR-100-5p
- hsa-miR-6853-5p
- hsa-miR-130b-3p
- hsa-miR-6728-5p
- hsa-miR-20a-5p
- hsa-miR-99a-5p
- hsa-miR-3614-5p
- hsa-miR-93-5p
- hsa-miR-6837-5p
- hsa-miR-1227-5p
- hsa-miR-6848-5p
- hsa-miR-6515-3p
- hsa-miR-346
- hsa-miR-132-3p
- hsa-miR-21-5p
- hsa-miR-128-3p
- hsa-miR-192-5p
- hsa-miR-1233-5p
- hsa-miR-744-5p
- hsa-miR-6885-5p
- hsa-miR-1288-5p
- hsa-miR-335-5p
- hsa-miR-1182
- hsa-miR-6849-3p
- hsa-miR-1178-5p
- hsa-miR-3918
- hsa-miR-4685-5p
- hsa-miR-660-3p
- hsa-miR-1301-3p
- hsa-miR-4693-5p
- hsa-miR-4768-3p
- hsa-miR-4433a-3p
- hsa-miR-6764-5p
- hsa-miR-4489
- hsa-miR-26a-5p
- hsa-miR-7113-5p
- hsa-miR-675-5p
- hsa-miR-4318

microRNA set: positive regulation of collagen fibril organization (GO:1904028)
